KEGG_MEDICUS_REFERENCE_MYO5B_MEDIATED_VESICLE_TRANSPORT
Homo sapiens, MSigDB 2026.2.Hs, KEGG MEDICUS pathways

Pathway Definition from KEGG: Actin == MYO5B+CAMK2A/B+DYNLL2 == RAB11FIP2 == RAB11A/B == GRIA1. MYO5B-mediated vesicle transport. Pathway ID: N01850. Pathway type: Reference. Pathway class: nt06541 Cytoskeleton in neurons.

Exact source: N01850

Members (10):
- ACTG1 (actin gamma 1)
- CAMK2B (calcium/calmodulin dependent protein kinase II beta)
- RAB11B (RAB11B, member RAS oncogene family)
- GRIA1 (glutamate ionotropic receptor AMPA type subunit 1)
- RAB11A (RAB11A, member RAS oncogene family)
- DYNLL2 (dynein light chain LC8-type 2)
- RAB11FIP2 (RAB11 family interacting protein 2)
- ACTB (actin beta)
- MYO5B (myosin VB)
- CAMK2A (calcium/calmodulin dependent protein kinase II alpha)
